Organism: Homo sapiens
Source: ChEA3 tissue library, heart
Content: genes co-expressed with the factor in samples of this tissue

Co-expressed genes (300):
REPIN1, NR2F6, ZNF444, PCBP4, APBB1, MBD3, CRACR2B, DUS1L, PPP1R16A, NUBP2, POLRMT, ARRDC1, FAM3A, ATG4D, ABHD17A, HDAC5, ZNF787, HSF1, CDC34, PLEKHM2, MIB2, HEXD, SCRIB, ZBTB42, PWWP2B,
SNTA1, TMEM129, TP53I13, PICK1, MRPL28, SIX5, MRPS26, ANTKMT, ZNF768, SGTA, RP5-1187M17.10, RABEP2, PIN1, E4F1, ZNF358, CIAO3, HSPBP1, THAP11, SPSB3, NELFB, FBRSL1, NECAB3, SHARPIN, GPS1, ABHD8,
LZTS2, RBM42, PPP1R26, MIGA2, DYNC2I2, SMG5, IRF2BP1, BAP1, MCRIP2, ZFTRAF1, PTGES2, GPSM1, CTBP1, SH2B1, LRRC14, ALDH4A1, FBXL15, MCRIP1, PACS2, DNAJC4, SYNGR2, SELENOO, SRF, GAMT, USF2,
PAGR1, COMTD1, SAMD1, PDXP, GTPBP6, CASKIN2, THAP4, OTUB1, CDIP1, RAB40C, PPP2R1A, MRPS34, ZNF853, NUDT16L1, BBLN, FKBP8, TELO2, SCAND1, REXO1, UCK1, TIMM17B, CCDC106, KCNH2, LRP3, C8orf82,
DGCR6L, PCIF1, NT5C, INTS11, TMEM201, ECI1, GIT1, MAF1, CTDSP1, FASTK, SGSM3, SSNA1, ADRM1, PMPCA, SIVA1, COQ8B, MAP2K2, PGP, NME3, NAPRT, PTDSS2, VPS28, PPP1R37, PIGQ, MED25,
FAM131C, RHOT2, TRMU, TFEB, BCAT2, PLEKHH3, ZNF511, SLC33A2, STRN4, ISOC2, HDHD5, AKT1, TRABD, RABL6, PAXX, TPRN, TAB1, TLE5, ZER1, AURKAIP1, TUFM, CRIP2, ENDOG, MRPL38, JUP,
TMED1, MPND, ZSCAN18, ADCK5, FPGS, PUF60, VPS37B, H1-10, ACTR1B, POLD2, NKX2-5, ARHGAP4, CCDC85C, RHOD, DHX30, XAB2, CLPP, RNF31, PMF1, IFRD2, KLHDC3, RNF5, NOSIP, TOM1, B4GAT1,
FIZ1, INPP5E, TLE2, MCRS1, KLHDC8B, JPH2, FLOT1, ELAC2, REX1BD, NRTN, ROGDI, BAG6, OXLD1, ZNF775, DNAJB2, MCAT, DMAC2, ESRRA, COX8A, FBXW5, PREB, PRKAR1B, METTL26, CUEDC2, TSSC4,
HIGD2A, BACC1, EGLN2, ATP5F1D, ENTPD6, MLST8, MTA1, P4HTM, SELENOW, GLI4, LAGE3, TRIR, SCAF1, ATAD3A, ABHD14A, AIP, BAD, RGL2, RPP25L, MZT2A, RHBDD3, SHC2, UBALD1, PHETA1, NAXE,
ZNF865, PNMT, TMEM94, FAAP100, INTS15, TUBB4B, MED24, MRPL12, RNF208, TBL3, CEP131, ATP5MC2, PGAP3, ACAP3, PTPA, HSPB1, ST6GALNAC4, CIAO2B, ASPRV1, MZT2B, CDK9, EEFSEC, TMC6, MAP3K10, BRAT1,
TAF1C, SLX9, SLC39A3, DIPK1B, BORCS6, EXOSC4, FAM89B, BCAR1, SCRN2, DAB2IP, SH3GLB2, R3HCC1, ARVCF, PRDX2, RAB11B, CD320, ADAT3, NDUFAF3, SDHAF1, PPP2R3B, ZC3H3, BCAM, ARHGEF10L, SSBP4, PRX,
DOHH, SLC25A39, LRCH4, RPS19BP1, NDUFB11, DGAT1, KLC2, AGAP3, NDUFA11, ERBB2, STX10, CLTB, TUSC2, FUZ, LRFN4, PPP5C, COASY, PHF1, TAF6L, EVI5L, WNT11, ERI3, HSD17B10, COPE, ALKBH7

Transcription factor: ZNF219 (zinc finger protein 219)
